CAG codon-amino acid adaptor activity
Candida albicans SC5314, Gene Ontology annotations

A triplet codon-amino acid adaptor activity that recognizes a CAG codon.

Identifier: GO:0033428
Parent terms: is a triplet codon-amino acid adaptor activity
Aspect: molecular function
Evidence codes: ISM sequence model

Genes annotated directly (1):
- tQ(CUG)1 (tRNA-Gln): enables, ISM PMID:9023104
